h5n1
Homo sapiens, Harmonizome dataset GeneRIF Biological Term Annotations

Set type: biological term
Association: gene-biological term associations from literature-supported statements describing functions of genes
Measurement: association by literature curation

Genes (21):
- CHUK (component of inhibitor of nuclear factor kappa B kinase complex)
- CPSF4 (cleavage and polyadenylation specific factor 4)
- CXCL10 (C-X-C motif chemokine ligand 10)
- DLG1 (discs large MAGUK scaffold protein 1)
- IFNA1 (interferon alpha 1)
- IKBKB (inhibitor of nuclear factor kappa B kinase subunit beta)
- MIR141 (microRNA 141)
- NDUFA13 (NADH:ubiquinone oxidoreductase subunit A13)
- NOLC1 (nucleolar and coiled-body phosphoprotein 1)
- NRAS (NRAS proto-oncogene, GTPase)
- NUP98 (nucleoporin 98 and 96 precursor)
- NXF1 (nuclear RNA export factor 1)
- PARP10 (poly(ADP-ribose) polymerase family member 10)
- PYCARD (PYD and CARD domain containing)
- RIGI (RNA sensor RIG-I)
- RORA (RAR related orphan receptor A)
- SCRIB (scribble planar cell polarity protein)
- SFTPD (surfactant protein D)
- ST3GAL4 (ST3 beta-galactoside alpha-2,3-sialyltransferase 4)
- SUMO1 (small ubiquitin like modifier 1)
- UBE2I (ubiquitin conjugating enzyme E2 I)
